Organism: Homo sapiens
Source: ChEA3 tissue library, prostate
Content: genes co-expressed with the factor in samples of this tissue

Co-expressed genes (300):
LRSAM1, INTS1, NDOR1, ANAPC2, RHOT2, CEP131, GPSM1, MYBBP1A, SCAF1, RABL6, WIZ, EVPL, ZNF512B, ABCA2, NSMF, TBC1D9B, SACK1H, PHRF1, TELO2, CEP170B, UPF1, GMEB2, ZNF598, PPP1R26, MTA1,
CSNK1G2, INPP5E, PRRC2B, TAOK2, ARHGAP33, EVI5L, CHERP, RBM10, HDAC10, CLUH, EPS8L2, ARHGDIA, RNF44, E4F1, SBF1, ILF3, BRAT1, DAZAP1, CHTF18, ZNF335, TOP3B, HCFC1, CC2D1A, MIGA2, VAV2,
PIEZO1, AGAP3, SRRT, ANKRD13B, PRRC2A, CAPN15, GIT1, CTBP1, OGFR, PCNX3, DPH7, DUS1L, FAAP100, FPGS, SAFB, LRP5, UBE2O, PLXNB3, U2AF2, REXO1, ZNF282, SLC12A7, WDR90, JAG2, MLLT1,
TMEM259, NELFB, POLRMT, LRRC45, AXIN1, ATP13A1, MAD1L1, MED24, PHF2, GTPBP6, MINK1, KDM5C, TAB1, ARRDC1, CAMSAP1, CTB-50L17.10, CNTROB, PKP3, PMPCA, CDC42BPG, AJM1, CSNK1E, B4GALNT4, DHX34, EDC4,
POLG, ZNF316, USP20, THOP1, MAN1B1, MAP3K10, SF3A2, NELFA, ARVCF, STK11, CACTIN, AKAP17A, RNF126, CCDC61, ABHD16B, TRABD, GRK2, RXRA, UCKL1, MAST3, LIME1, ZMYND19, CLASRP, GTPBP3, LMTK3,
EPPK1, SCRIB, TUT1, RAB40C, ELL, CDK20, KMT5C, DRC4, CXXC1, SYNGAP1, HGS, PRR7, DOT1L, KIF1C, PFKL, CAMSAP3, FBXW5, HIP1R, PELP1, SSBP4, TRAF2, QSOX2, MED22, LETM1, RAI1,
TAFAZZIN, SLC29A2, FBF1, ZGPAT, SS18L1, RTEL1, ADAMTS13, RAVER1, RPUSD1, MGAT4B, XAB2, PWWP2B, PTGES2, HSF1, TRAF7, PIK3R2, TNPO2, RNF40, DBN1, ZNF653, HNRNPUL2-BSCL2, CIZ1, ZNF787, BRF1, TBL3,
BTBD2, BRD3, MAP2K2, SREBF1, MEN1, KATNB1, PRR22, ZNF777, OPLAH, PRKCSH, PRPF40B, SMPD4, SEPTIN5, ULK3, PCNT, EIF4G1, PCGF2, GPS1, PLEKHH3, PRR12, SELENOO, FBRSL1, MAP2K7, ARFGAP1, CDK9,
LRCH4, SETD1A, PTPN23, MAP1S, SIRT6, DGKQ, ZNF768, GBF1, RAPGEF1, ZFYVE27, CSK, CSNK1D, PLCG1, SH3GLB2, PAK4, TRAF4, PPP5C, TBCD, KLF16, IKBKG, BAG6, CCAR2, SARS2, MBD3, LSR,
SLC2A4RG, REXO4, DNAJC5, DYRK1B, ENTR1, DPP7, SH3GL1, FZR1, SLC38A10, LARP1, TEX14BP, NR2F6, GNA11, SKIC2, TTLL12, GMIP, WDR5, NOC4L, PTDSS2, NIBAN2, SUPT5H, SAMD1, PTBP1, GIGYF1, CCHCR1,
MAML1, CPNE7, TMEM250, KLC2, TRIM28, IDUA, MAPK12, ANO8, CCDC22, DEAF1, GRIPAP1, GLI4, DNAAF5, STRN4, NCLN, FXR2, USF2, CABIN1, ULK1, RP11-228M15.1, IRF2BP1, MED25, PSMD3, NOXA1, NUBP2,
TRAP1, SCX, PIDD1, WDR24, FKBP8, TBC1D10B, LMF2, USP19, LSM14B, PKN1, ZNF865, TMEM129, DNM2, KMT2B, STPG3, CTDP1, ENKD1, IQCE, IRAK1, ABL1, PPAN-P2RY11, CFAP119, SAMD10, KAT2A, CBS

Transcription factor: SNAPC4 (small nuclear RNA activating complex polypeptide 4)
